mitotic DNA damage checkpoint signaling
Rattus norvegicus, Gene Ontology annotations

A signal transduction process involved in mitotic DNA damage checkpoint.

Identifier: GO:0044773
Synonyms: intracellular signaling cascade involved in mitotic DNA damage checkpoint; mitotic DNA damage checkpoint; signal transduction involved in mitotic DNA damage checkpoint
Parent terms: is a DNA damage checkpoint signaling; is a mitotic DNA integrity checkpoint signaling
Child terms with annotated genes: mitotic G2 DNA damage checkpoint signaling (40); mitotic G1 DNA damage checkpoint signaling (15); mitotic intra-S DNA damage checkpoint signaling (16)
Aspect: biological process
Evidence codes: IEA electronic annotation; ISO sequence orthology; ISS sequence or structural similarity

Genes annotated directly (2):
- Tsnax (translin-associated factor X): involved in, ISS; IEA; ISO
- Zfp830 (zinc finger protein 830): acts upstream of or within, ISO

Further genes annotated to more specific terms (69):
Atf2 Taok2 Muc1 Blm Creb3l1 Brcc3 Donson Brsk1 Plk1 Rad9b Hus1 Foxn3 Mbtps2 Chek1 Mre11 Triap1 Cdk5rap3 Ccng1 Cdk1 Rad9a Sde2 Ier3 Babam2 Tp53 Rfwd3
Rps27l Atm Wac Fzr1 Trim39 C1h10orf90 Foxo4 Mrnip Fancd2 Rpa2 Msh2 Brsk2 Nbn Babam1 Mus81 Uimc1 Taok3 Nek11 Timeless Chek2 Taok1 Xpc Rint1 Ccnd1 Mbd4
Tipin Syf2 Rad17 Dtl Nop53 Cdkn1a Brcc3dc Abraxas1 Eme2 Mbtps1 Clspn Gigyf2 Brca1 Eme1 Trex1 Cdc14b Fbxo31 Dgkz Prkdc
